Organism: Homo sapiens
Source: miEAA, miRBase Seed family mature

microRNAs (2):
- hsa-miR-6848-3p
- hsa-miR-6843-3p

microRNA set: UGGUCUC
